Set: ZK849.1
Species: Caenorhabditis elegans
Database: WormEnrichr library PPI Hubs BioGRID 2018
Set type: interaction partners of the named gene

Genes (50):
acly-1, adt-2, ant-1.1, B0507.1, bath-44, C05D12.5, C39D10.7, ccep-135, ces-1, cpl-1, crim-1, cyp-36A1, D2063.1, eor-1, F10G8.8, F52C6.2, F53B3.3, F54B11.7, F57G12.2, fbl-1, fubl-1, gbh-2, gei-4, gldr-2, gras-1,
ifbp-1, K10D3.4, let-92, lim-8, lir-1, lst-1, mig-5, ndub-10, ndub-8, nhr-111, nhr-46, par-6, pat-12, prg-1, rhgf-2, rplp-0, rpsa-1, siah-1, sqst-2, T26C12.3, tgs-1, vab-19, ZC239.15, zim-2, ZK849.1
